Organism: Mus musculus
Source: Enrichr library MGI Mammalian Phenotype 2017
Set type: genes associated with a phenotype

Genes (19):
Atoh7, Col2a1, Csnk2a1, Disp1, Gli3, Hesx1, Hhat, Hhex, Lhx2, Mab21l2, Msx2, Mycn, Ncstn, Nr6a1, Rdh10, Rere, Shh, Smo, Zic5

Gene list: MP:0003425 abnormal optic vesicle formation
